Phenotype: abnormal DNA repair during vegetative growth
Species: Schizosaccharomyces pombe
Database: PomBase single-locus phenotype annotations
Description: A cellular process phenotype observed in the vegetative growth phase of the life cycle in which DNA repair is abnormal.
Identifier: FYPO:0000188
Parent terms: is a abnormal response to DNA damage stimulus during vegetative growth; is a DNA metabolism phenotype during vegetative growth; is a abnormal DNA repair
Child terms with annotated genes: abnormal double-strand break repair during vegetative growth (42); abnormal nucleotide-excision repair during vegetative growth (1); decreased UV-damage excision repair (6); delayed onset of UV-damage excision repair (1)

Genes whose perturbation gives this phenotype (1):
- bir1 (survivin Bir1): cut17-275 (amino_acid_mutation, Not assayed or wild type, Other) PMID:11554922

Further genes annotated to more specific terms (46):
- rad50 (DNA repair protein Rad50)
- cdc24 (DNA replication protein Cdc24)
- lig4 (DNA repair ligase Lig4)
- xlf1 (XRCC4-like factor xlf1)
- ubp8 (SAGA complex ubiquitin Ubp8)
- cut14 (condensin complex SMC subunit Smc2)
- mre11 (Mre11 nuclease)
- fbh1 (DNA helicase I, ubiquitin ligase F-box adaptor Fbh1)
- arp8 (Ino80 complex subunit Arp8)
- exo1 (exonuclease I Exo1)
- htb1 (histone H2B Htb1)
- cut8 (nuclear proteasome tethering factor Cut8)
- pku80 (Ku domain protein Pku80)
- nbs1 (Mre11 complex BRCT domain subunit Nbs1)
- mus7 (DNA repair protein Mus7/Mms22)
- hhp1 (serine/threonine protein kinase (CK1 family) Hhp1)
- mus81 (Holliday junction resolvase subunit Mus81)
- pku70 (Ku domain protein Pku70)
- mcm6 (MCM DNA helicase complex subunit Mcm6)
- hhp2 (serine/threonine protein kinase (CK1 family) Hhp2)
- pol4 (DNA polymerase X family)
- crb2 (DNA repair protein)
- dsk1 (SR protein-specific kinase Dsk1)
- swi10 (DNA repair endonuclease non-catalytic (ERCC1) subunit Swi10)
- ctp1 (CtIP family endonuclease)
- mst1 (histone acetyltransferase, KAT5 family Mst1)
- smc6 (Smc5-6 complex SMC P-loop ATPase subunit Smc6)
- dna2 (DNA replication endonuclease-helicase Dna2)
- cut2 (securin cut2)
- eso1 (mitotic cohesin N-acetyltransferase/DNA polymerase eta Eso1 fusion protein)
- uve1 (endonuclease Uve1)
- xrc4 (protein Xrc4)
- pxd1 (protein Pdx1)
- rad3 (ATR checkpoint kinase Rad3)
- wdr70 (WD repeat-containing protein)
- rad13 (DNA repair nuclease Rad13)
- rqh1 (RecQ type DNA helicase Rqh1)
- rad21 (mitotic cohesin complex non-SMC subunit Rad21)
- rad16 (DNA repair endonuclease XPF)
- rad51 (RecA family recombinase RAD51)
- dbl1 (protein Dbl1)
- cdc27 (DNA polymerase delta subunit Cdc27)
- srs2 (UvrD subfamily ATP-dependent DNA helicase)
- rad55 (DNA recombination mediator, RecA family ATPase Rad55/Rhp55)
- rad52 (DNA recombination mediator Rad52 (previously Rad22))
- shf1 (histone H2B-K119 ubiquitin ligase complex (HULC) subunit Shf1)
